Disease: Thyrotroph adenoma
Species: Homo sapiens
Database: DisGeNET, all sources
UMLS: C0346303
Class: Neoplastic Process

Score 0.3 or more (1):
- CDH23 (cadherin related 23)

Score below 0.1, mostly text-mined (10):
- SST (somatostatin)
- THRB (thyroid hormone receptor beta)
- TXNRD2 (thioredoxin reductase 2)
- ALB (albumin)
- GHSR (growth hormone secretagogue receptor)
- PTPRF (protein tyrosine phosphatase receptor type F)
- SHBG (sex hormone binding globulin)
- SSTR2 (somatostatin receptor 2)
- SSTR5 (somatostatin receptor 5)
- TRH (thyrotropin releasing hormone)
